nuclear division
Xenopus laevis, Gene Ontology annotations

The division of a cell nucleus into two nuclei, with DNA and other nuclear contents distributed between the daughter nuclei.

Identifier: GO:0000280
Parent terms: is a organelle fission
Child terms with annotated genes: meiotic nuclear division (25); mitotic nuclear division (43)
Aspect: biological process
Evidence codes: IEA electronic annotation

Genes annotated directly: acts upstream of or within, IEA (5):
wapl.S, espl1.S, wapl.L, ttk.S, ncapd3.L

Further genes annotated to more specific terms (65):
atm.L, aurka.L, aurka.S, aurkb.L, aurkb.S, bag6.L, bag6.S, bccip.L, c4h1orf146.L, ccnb1ip1.L, cenps.L, champ1.S, chmp2a.L, chmp4b.L, chmp7.L, cul3.L, cul3.S, ddx4.L, dmc1.L, eml4.S, fignl1.L, grb2.L, grb2.S, hormad1.S, kif2c.S,
mcidas.L, msh5.L, mus81.L, mybl1.L, ncapd2.S, ncapg.L, ncaph.L, ncaph.S, ndc80.L, ndc80.S, notch1.L, nsl1.L, ppp1cc.L, ppp1cc.S, ppp2r2d.S, ran.L, reep3.L, reep3.S, reep4.S, rnf212b.L, seh1l.L, seh1l.S, sgo1.L, sgo2.L, sgo2.S,
shoc1.L, ska3.L, smc4.L, spast.S, spata22.L, spdl1.L, spdl1.S, spice1.L, syce2.L, trip13.L, ube2c.L, ube2s.L, ube2s.S, usp16.L, znf207.S
